Adenosis Of Breast
Homo sapiens, Harmonizome dataset DisGeNET Gene-Disease Associations

Link: https://www.disgenet.org/browser/0/1/0/C0085750
Set type: disease
Association: gene-disease associations curated from genetic association studies
Measurement: genetic association by data aggregation from genome-wide association and other genetic association studies

Genes (25):
- BRCA1 (BRCA1 DNA repair associated)
- CKAP4 (cytoskeleton associated protein 4)
- ERBB2 (erb-b2 receptor tyrosine kinase 2)
- ERBB3 (erb-b2 receptor tyrosine kinase 3)
- ERG (ETS transcription factor ERG)
- FGF3 (fibroblast growth factor 3)
- FGFR2 (fibroblast growth factor receptor 2)
- INPP4B (inositol polyphosphate-4-phosphatase type II B)
- INTS2 (integrator complex subunit 2)
- LMNA (lamin A/C)
- MT-CO2 (mitochondrially encoded cytochrome c oxidase II)
- MYB (MYB proto-oncogene, transcription factor)
- MYC (MYC proto-oncogene, bHLH transcription factor)
- MYCL (MYCL proto-oncogene, bHLH transcription factor)
- NTRK1 (neurotrophic receptor tyrosine kinase 1)
- PGR (progesterone receptor)
- PTEN (phosphatase and tensin homolog)
- PTGS2 (prostaglandin-endoperoxide synthase 2)
- RPE65 (retinoid isomerohydrolase RPE65)
- S100A1 (S100 calcium binding protein A1)
- S100B (S100 calcium binding protein B)
- TMPRSS2 (transmembrane serine protease 2)
- TP53 (tumor protein p53)
- TP63 (tumor protein p63)
- UVRAG (UV radiation resistance associated)
